Organism: Homo sapiens
Source: Enrichr library PFOCR Pathways 2023
Set type: genes read from a pathway figure of a published paper
Resource: https://pfocr.wikipathways.org/

Genes (23):
BAX BRAF C2 CD28 CD86 FAS FCGR2A FCGR2B FCGR3 FCGR3A FCGR3B FCGR4 GZMB H2-EA HLA-C HLA-DRA HRAS IFNG IL10 IL6 KRAS NRAS TNF

Gene set: PMC5358695 F5
Study: PMC5358695
